# positive regulation of tissue remodeling

Organism: Homo sapiens
Source: Harmonizome dataset GO Biological Process Annotations 2025
Set type: biological process
Association: gene-biological process associations from curated gene annotations
Measurement: association by literature curation

Any process that activates or increases the frequency, rate, or extent of tissue remodeling. (Gene Ontology, GO_0034105)

Genes (10):
- IL12B (interleukin 12B)
- IL15 (interleukin 15)
- IL18 (interleukin 18)
- IL2 (interleukin 2)
- IL21 (interleukin 21)
- IL23A (interleukin 23 subunit alpha)
- ROCK1 (Rho associated coiled-coil containing protein kinase 1)
- ROCK2 (Rho associated coiled-coil containing protein kinase 2)
- SLC48A1 (solute carrier family 48 member 1)
- TMBIM1 (transmembrane BAX inhibitor motif containing 1)

Link: http://amigo.geneontology.org/amigo/term/GO:0034105
